Organism: Caenorhabditis elegans
Source: Gene Ontology annotations
Aspect: biological process
Evidence codes: IBA biological aspect of ancestor; IEA electronic annotation

Genes annotated directly (4):
- sut-2 (Zinc finger CCCH domain-containing protein 14): involved in, IEA; IBA
- tiar-1 (Cytotoxic granule-associated RNA binding protein tiar-1;RRM domain-containing protein): involved in, IBA
- tiar-2 (RRM domain-containing protein): involved in, IBA
- ZC190.4 (SAM domain-containing protein): involved in, IEA

Further genes annotated to more specific terms (66):
alg-1, alg-2, C35D6.4, ccch-1, ccch-2, ccch-5, ccf-1, ccr-4, cid-1, csr-1, daz-1, dcap-2, dcs-1, dct-13, disl-2, dlk-1, F38C2.7, F43E2.1, F43H9.3, fask-1, gla-3, imph-1, larp-1, let-711, lsm-1,
mak-2, meic-1, mex-1, mex-5, mex-6, moe-3, mps-1, nrde-2, ntl-11, ntl-2.1, ntl-2.2, ntl-3, ntl-4, ntl-9, nyn-3, oma-1, oma-2, panl-2, panl-3, parn-1, patr-1, pde-12, pie-1, pmk-3, pos-1,
prg-1, pup-2, rde-3, rde-8, rege-1, rle-1, rpm-1, tent-5, usip-1, Y116A8C.19, Y116A8C.20, Y24D9B.1, Y51H4A.13, Y59E9AR.2, Y59E9AR.8, Y60A9.3

GO term: regulation of mRNA stability
Any process that modulates the propensity of mRNA molecules to degradation. Includes processes that both stabilize and destabilize mRNAs.
Identifier: GO:0043488
Parent terms: is a regulation of RNA stability; is a regulation of mRNA catabolic process
Child terms with annotated genes: regulation of mitochondrial mRNA stability (1); mRNA stabilization (6); mRNA destabilization (55); regulation of 3'-UTR-mediated mRNA stabilization (4)
